Compound: AEE-788
Species: Homo sapiens
Database: Probes & Drugs

Targets (32):
- ERBB4 (erb-b2 receptor tyrosine kinase 4): biochemical pActivity 8.7
- LIMK2 (LIM domain kinase 2): biochemical pActivity 4.66
- STK10 (serine/threonine kinase 10): biochemical pActivity 4.37
- DDR2 (discoidin domain receptor tyrosine kinase 2): biochemical pActivity 4.55
- RET (ret proto-oncogene): biochemical pActivity 6.13
- WEE1 (WEE1 G2 checkpoint kinase): biochemical pActivity 4.19
- EGFR (epidermal growth factor receptor): inhibitor; biochemical pActivity 8.7; drug target
- NEK3 (NIMA related kinase 3): biochemical pActivity 4.42
- LIMK1 (LIM domain kinase 1): biochemical pActivity 6.2
- KDR (kinase insert domain receptor): inhibitor; biochemical pActivity 7.11
- FLT1 (fms related receptor tyrosine kinase 1): biochemical pActivity 7.23
- SIK2 (salt inducible kinase 2): biochemical pActivity 4.38
- SLK (STE20 like kinase): biochemical pActivity 4.0
- TNK2 (tyrosine kinase non receptor 2): biochemical pActivity 6.0
- EPHB4 (EPH receptor B4): biochemical pActivity 4.58
- ERBB3 (erb-b2 receptor tyrosine kinase 3): biochemical pActivity 8.7
- DDR1 (discoidin domain receptor tyrosine kinase 1): biochemical pActivity 5.28
- PDGFRB (platelet derived growth factor receptor beta): biochemical pActivity 5.03
- MAP4K4 (mitogen-activated protein kinase kinase kinase kinase 4): biochemical pActivity 5.1
- ABL2 (ABL proto-oncogene 2, non-receptor tyrosine kinase): biochemical pActivity 4.83
- YES1 (YES proto-oncogene 1, Src family tyrosine kinase): biochemical pActivity 7.76
- MAP4K5 (mitogen-activated protein kinase kinase kinase kinase 5): biochemical pActivity 4.3
- MAP4K2 (mitogen-activated protein kinase kinase kinase kinase 2): biochemical pActivity 5.45
- ABL1 (ABL proto-oncogene 1, non-receptor tyrosine kinase): biochemical pActivity 5.96
- MAP3K4 (mitogen-activated protein kinase kinase kinase 4): biochemical pActivity 5.66
- FGFR2 (fibroblast growth factor receptor 2): inhibitor
- ACVR1 (activin A receptor type 1): biochemical pActivity 4.79
- ERBB2 (erb-b2 receptor tyrosine kinase 2): inhibitor; biochemical pActivity 8.22
- MAP3K20 (mitogen-activated protein kinase kinase kinase 20): biochemical pActivity 4.87
- BCR (BCR activator of RhoGEF and GTPase): biochemical pActivity 6.3
- MAP2K5 (mitogen-activated protein kinase kinase 5): biochemical pActivity 5.03
- FGFR3 (fibroblast growth factor receptor 3): inhibitor
